Organism: Homo sapiens
Source: Rat Genome Database disease ontology annotations
Evidence codes: IAGP association of genotype and phenotype; ISS sequence or structural similarity

Genes annotated directly (1):
- ABCD3 (ATP binding cassette subfamily D member 3): IAGP from ClinVar; IAGP from OMIM; IAGP from ClinVar PMID:25741868; 1 more

Disease: congenital bile acid synthesis defect 5
A congenital bile acid synthesis defect characterized by hepatomegaly, liver fibrosis and failure, splenomegaly, and elevated plasma levels of bile acid intermediates that has material basis in homozygous mutation in the ABCD3 gene on chromosome 1p21.
Identifier: DOID:0111066
Synonyms: ABCD3-RELATED CONDITION; CBAS5
Parent terms: is a congenital bile acid synthesis defect
